GO term: lipase inhibitor activity
Species: Danio rerio
Database: Gene Ontology annotations
Description: Binds to and stops, prevents or reduces the activity of a lipase, an enzyme that catalyzes of the hydrolysis of a lipid.
Identifier: GO:0055102
Parent terms: is a enzyme inhibitor activity
Child terms with annotated genes: phospholipase inhibitor activity (3)
Aspect: molecular function
Evidence codes: IBA biological aspect of ancestor

Genes annotated directly (1):
- angptl4 (angiopoietin like 4): enables, IBA

Further genes annotated to more specific terms (3):
angptl3 anxa1a apoc1
